nuclear-transcribed mRNA catabolic process, no-go decay
Arabidopsis thaliana, Gene Ontology annotations

The chemical reactions and pathways resulting in the breakdown of the transcript body of a nuclear-transcribed mRNA with stalls in translation elongation.

Identifier: GO:0070966
Synonyms: no-go decay; no-go mRNA decay; nuclear-transcribed mRNA breakdown, no-go decay; nuclear-transcribed mRNA catabolism, no-go decay; nuclear-transcribed mRNA degradation, no-go decay
Parent terms: is a nuclear-transcribed mRNA catabolic process
Aspect: biological process
Evidence codes: IBA biological aspect of ancestor; IEA electronic annotation; IEP expression pattern

Genes annotated directly (2):
- PEL1 (Eukaryotic release factor 1 (eRF1) family protein): acts upstream of or within, IEP PMID:30107878 | involved in, IEA; IBA
- AT3G58390 (Eukaryotic release factor 1 (eRF1) family protein): acts upstream of or within, IEP PMID:30107878 | involved in, IEA; IBA
